# gga-miR-12254-5p

Organism: Gallus gallus
Source: miRDB v6.0
Method: targets predicted by MirTarget, scored from 50 to 100; a score above 80 is most likely real

Predicted targets, score 80 to 90 (22):
- CPED1 (cadherin-like and PC-esterase domain containing 1)
- SERINC5 (serine incorporator 5)
- AKAP11 (A-kinase anchoring protein 11)
- PRR35 (proline rich 35)
- VHL (von Hippel-Lindau tumor suppressor)
- SESN2 (sestrin 2)
- TOE1 (target of EGR1, exonuclease)
- PRKAG1 (protein kinase AMP-activated non-catalytic subunit gamma 1)
- CYYR1 (cysteine and tyrosine rich 1)
- CDH20 (cadherin 20, type 2)
- SMURF1 (SMAD specific E3 ubiquitin protein ligase 1)
- TNR (tenascin R)
- TIMP4 (TIMP metallopeptidase inhibitor 4)
- MOCS1 (molybdenum cofactor synthesis 1)
- ANGPT2 (angiopoietin 2)
- RUMY1 (regulator of UNG2 and MKLN1 interacting yippee protein 1)
- RND1 (Rho family GTPase 1)
- OSBP2 (oxysterol binding protein 2)
- MN1 (MN1 proto-oncogene, transcriptional regulator)
- SUSD3 (sushi domain containing 3)
- MAGI3 (membrane associated guanylate kinase, WW and PDZ domain containing 3)
- ADAMTS15 (ADAM metallopeptidase with thrombospondin type 1 motif, 15)

Predicted targets, score 90 to 100 (6):
- C14orf105 (C14orf105 homolog)
- CRYAA (crystallin alpha A)
- DPF2 (double PHD fingers 2)
- PCASP2 (paracaspase 2)
- TAF12 (TATA-box binding protein associated factor 12)
- UBL5 (ubiquitin like 5)

Transcript models since retired from RefSeq, score 80 or more (13):
- XM_004935331
- XM_004936919
- XM_004937316
- XM_015273410
- XM_015283886
- XM_015284813
- XM_015284814
- XM_015294376
- XM_015296458
- XM_015297807
- XM_015298931
- XM_015300147
- XM_015301448
